extrahepatic bile duct carcinoma
Xenopus tropicalis, Alliance of Genome Resources disease annotations

A cholangiocarcinoma that arises from the extrahepatic bile ducts.

Identifier: DOID:4682
Synonyms: carcinoma of extrahepatic bile duct; extrahepatic bile duct cancer
Parent terms: is a cholangiocarcinoma
Child terms with annotated genes: extrahepatic bile duct adenocarcinoma (4)
Evidence codes: IEA electronic annotation

Associated genes (1):
- xpo1 (exportin 1): marker via orthology, IEA based on XPO1 (Hsa)

Further genes annotated to more specific terms (4):
bap1, pbrm1, rac1, slc7a5
